Organism: Drosophila melanogaster
Source: Gene Ontology annotations
Aspect: cellular component
Evidence codes: IBA biological aspect of ancestor

Genes annotated directly (1):
- CycE: part of, IBA

GO term: cyclin E1-CDK2 complex
A protein complex consisting of cyclin E1 and cyclin-dependent kinase 2 (CDK2). Cyclins are characterized by periodicity in protein abundance throughout the cell cycle. Cyclin-dependent kinases represent a family of serine/threonine protein kinases that become active upon binding to a cyclin regulatory partner.
Identifier: GO:0097134
Parent terms: is a cyclin-dependent protein kinase holoenzyme complex
